Disease: hyperphosphatasia with impaired intellectual development syndrome 2
Species: Rattus norvegicus
Database: Alliance of Genome Resources disease annotations
Description: A hyperphosphatasia with impaired intellectual development syndrome that has material basis in compound heterozygous mutation in the PIGO gene on chromosome 9p13.
Identifier: DOID:0070434
Synonyms: GLYCOSYLPHOSPHATIDYLINOSITOL BIOSYNTHESIS DEFECT 6; GPIBD6; HPMRS2; HYPERPHOSPHATASIA WITH INTELLECTUAL DISABILITY SYNDROME 2; Hyperphosphatasia with Mental Retardation Syndrome 2; PIGO-RELATED CONDITION
Parent terms: is a hyperphosphatasia with impaired intellectual development syndrome
Evidence codes: IEA electronic annotation

Associated genes (1):
- Pigo (phosphatidylinositol glycan anchor biosynthesis, class O): implicated via orthology, IEA based on PIGO (Hsa)
